# isolated congenital megalocornea

Organism: Homo sapiens
Source: GenCC gene-disease validity submissions

Genes (1):
- CHRDL1 (chordin like 1): strong (x-linked, Labcorp Genetics (formerly Invitae)) PMID:22284829 PMID:25093588; supportive (x-linked, Orphanet) PMID:22284829; definitive (x-linked, G2P) PMID:22284829 PMID:25712132

Identifier: MONDO:0010649
